GO term: gamma-glutamyl-peptidase activity
Species: Macaca mulatta
Database: Gene Ontology annotations
Description: Catalysis of the cleavage of a gamma-linked glutamate bond.
Identifier: GO:0034722
Parent terms: is a cysteine-type peptidase activity; is a omega peptidase activity
Aspect: molecular function
Evidence codes: IBA biological aspect of ancestor; IEA electronic annotation

Genes annotated directly (1):
- GGH (gamma-glutamyl hydrolase): enables, IEA; IBA
